GO term: CENP-A containing chromatin
Species: Canis lupus familiaris
Database: Gene Ontology annotations
Description: The specialized chromatin located in the centromeric core region or the entire centromeric region in organisms with point centromeres, which is enriched for CENP-A-containing nucleosomes. This chromatin forms a 3-dimensional structure which provides a platform for kinetochore assembly and microtubule attachment.
Identifier: GO:0061638
Synonyms: centromeric core region chromatin; chromatin containing CENP-A
Parent terms: is a chromatin; part of chromosome, centromeric core domain
Child terms with annotated genes: CENP-A containing nucleosome (2)
Aspect: cellular component
Evidence codes: IEA electronic annotation

Genes annotated directly (1):
- CENPA (centromere protein A): located in, IEA

Further genes annotated to more specific terms (1):
- A0A8I3PE27
